TNP-ATP
Homo sapiens, Probes & Drugs

Targets (10):
- ALDH1A1 (aldehyde dehydrogenase 1 family member A1): biochemical pActivity 4.5
- FFP: biochemical pActivity 5.05
- HPGD (15-hydroxyprostaglandin dehydrogenase): biochemical pActivity 5.25
- KMT2A (lysine methyltransferase 2A): biochemical pActivity 5.75
- MAPT (microtubule associated protein tau): biochemical pActivity 5.15
- MEN1 (menin 1): biochemical pActivity 5.75
- P2RX1 (purinergic receptor P2X 1): biochemical pActivity 8.22
- P2RX2 (purinergic receptor P2X 2): biochemical pActivity 7.21
- P2RX3 (purinergic receptor P2X 3): biochemical pActivity 8.0
- P2RX4 (purinergic receptor P2X 4): cellular pActivity 6.06
